ZWILCH (Homo sapiens): relations recorded in curated interaction databases

ZWILCH interacts with ANLN (BioGRID) [PMID 26344197]; APEX1 (BioGRID) [PMID 28986522]; BTNL9 (BioGRID) [PMID 33961781]; CLN5 (BioGRID) [PMID 33961781]; EFNA4 (BioGRID) [PMID 33961781]; FAM234A (BioGRID) [PMID 33961781]; GPR17 (BioGRID) [PMID 33961781]; GPR182 (BioGRID) [PMID 33961781]; GYPA (BioGRID) [PMID 33961781]; H2BC21 (BioGRID) [PMID 35271311]; INSR (IntAct/BioGRID) [PMID 35384245]; IQCF1 (IntAct/BioGRID) [PMID 28514442]; KNTC1 (IntAct/DIP/BioGRID/HPRD) [PMID 12686595, 15824131, 20462495, 35831314]; NAT14 (BioGRID) [PMID 33961781]; NBAS (DIP) [PMID 20462495]; NPTN (BioGRID) [PMID 33961781]; OPRM1 (IntAct/BioGRID) [PMID 28514442, 33961781]; OSTM1 (BioGRID) [PMID 33961781]; PACC1 (IntAct/BioGRID) [PMID 28514442, 33961781]; PLEKHA4 (BioGRID) [PMID 31091453]; RINT1 (DIP/HPRD) [PMID 15824131, 20462495]; SEPTIN7 (BioGRID) [PMID 26344197]; SEPTIN8 (BioGRID) [PMID 26344197]; SLC2A9 (BioGRID) [PMID 33961781]; SNX8 (BioGRID) [PMID 22939629].
ZWILCH interacts with SPRING1 (IntAct/BioGRID) [PMID 28514442]; TRIM67 (BioGRID) [PMID 36215168]; UBE2A (BioGRID) [PMID 22939629]; ZW10 (IntAct/DIP/BioGRID/HPRD) [PMID 12686595, 15824131, 20462495, 35831314].
ZWILCH is in a complex with KNTC1 (IntAct/CORUM) [PMID 14681455, 15824131, 25849506, 28320825]; ZW10 (IntAct/CORUM) [PMID 14681455, 15824131, 25849506, 28320825].